Relations of Homo sapiens TASOR in curated interaction databases, through Pathway Commons

TASOR interacts with ANLN (BioGRID) [PMID 31586073]; AP2M1 (BioGRID) [PMID 21988832]; ARL16 (BioGRID) [PMID 35844135]; B2M (IntAct) [PMID 28169297]; B9D2 (IntAct/BioGRID) [PMID 26638075]; BBS7 (IntAct/BioGRID) [PMID 28514442, 33961781]; BMI1 (BioGRID) [PMID 24457600]; CAPN2 (BioGRID) [PMID 33961781]; CBX1 (IntAct/BioGRID) [PMID 26496610]; CBX5 (DIP) [PMID 26022416]; CCNF (BioGRID) [PMID 36114006]; CDC16 (IntAct/BioGRID) [PMID 28514442, 33961781]; CFTR (IntAct) [PMID 36012204]; CIB2 (BioGRID) [PMID 33961781]; CORO1A (IntAct/BioGRID) [PMID 26186194, 28514442, 33961781]; CPSF6 (BioGRID) [PMID 35271311]; DAXX (BioGRID) [PMID 33961781]; DHX40 (BioGRID) [PMID 34079125]; DHX8 (BioGRID) [PMID 34079125]; DOT1L (BioGRID) [PMID 35850772]; DTX2 (BioGRID) [PMID 35198878]; DYNLT1 (BioGRID) [PMID 26638075]; ELAVL1 (BioGRID) [PMID 19322201]; ESR1 (IntAct/BioGRID) [PMID 31527615]; ESR2 (BioGRID) [PMID 29509190].
TASOR interacts with EZH2 (BioGRID) [PMID 24457600, 27634302]; FAM131B (IntAct/BioGRID) [PMID 28514442, 33961781]; FHIP1B (IntAct) [PMID 34882091]; FTL (BioGRID) [PMID 33961781]; GTF2F2 (IntAct) [PMID 20195357]; H2BC10 (BioGRID) [PMID 34079125]; H2BC4 (BioGRID) [PMID 34079125]; H2BC6 (BioGRID) [PMID 34079125]; H2BC7 (BioGRID) [PMID 34079125]; H2BC8 (BioGRID) [PMID 34079125]; H4C1 (BioGRID) [PMID 30804502]; H4C11 (BioGRID) [PMID 30804502]; H4C12 (BioGRID) [PMID 30804502]; H4C13 (BioGRID) [PMID 30804502]; H4C14 (BioGRID) [PMID 30804502]; H4C15 (BioGRID) [PMID 30804502]; H4C16 (BioGRID) [PMID 30804502]; H4C2 (BioGRID) [PMID 30804502]; H4C3 (BioGRID) [PMID 30804502]; H4C4 (BioGRID) [PMID 30804502]; H4C5 (BioGRID) [PMID 30804502]; H4C6 (BioGRID) [PMID 30804502]; H4C8 (BioGRID) [PMID 30804502]; H4C9 (BioGRID) [PMID 30804502]; HDAC1 (BioGRID) [PMID 34709266].
TASOR interacts with HNRNPA1 (BioGRID) [PMID 34079125]; HNRNPLL (IntAct/BioGRID) [PMID 28514442, 33961781]; HPS1 (BioGRID) [PMID 26186194]; IFI16 (BioGRID) [PMID 25693804]; IL17RA (IntAct/BioGRID) [PMID 28514442]; IQCF1 (IntAct/BioGRID) [PMID 28514442]; KDM1A (BioGRID) [PMID 34709266]; KIF14 (BioGRID) [PMID 31586073]; KLHL40 (IntAct/BioGRID) [PMID 28514442, 33961781]; LURAP1 (BioGRID) [PMID 33961781]; MATR3 (IntAct/BioGRID) [PMID 26496610, 29884807]; MCC (BioGRID) [PMID 33961781]; MEN1 (BioGRID) [PMID 35850772]; MPHOSPH8 (IntAct/DIP/BioGRID) [PMID 26022416, 26496610]; MYC (BioGRID) [PMID 30415952]; NAA40 (BioGRID) [PMID 33916271]; PIPSL (BioGRID) [PMID 33961781]; PLEKHA4 (BioGRID) [PMID 31091453]; POLR2C (BioGRID) [PMID 34079125]; PPHLN1 (IntAct/DIP) [PMID 26022416]; PPP4R1L (BioGRID) [PMID 33961781]; PRMT1 (BioGRID) [PMID 34728620]; PRPS2 (BioGRID) [PMID 33961781]; PSME1 (BioGRID) [PMID 33961781]; PTGES3 (BioGRID) [PMID 33961781].
TASOR interacts with RB1 (BioGRID) [PMID 18726359]; RCOR1 (BioGRID) [PMID 34709266]; REEP5 (IntAct/BioGRID) [PMID 30021884]; RICTOR (BioGRID) [PMID 35973513]; RNF2 (BioGRID) [PMID 24457600]; SETDB1 (IntAct/DIP) [PMID 26022416]; SKAP1 (IntAct/BioGRID) [PMID 26186194, 28514442, 33961781]; SLC31A1 (BioGRID) [PMID 33961781]; SNRNP40 (BioGRID) [PMID 37689310]; SNRPA (BioGRID) [PMID 35271311]; SNRPC (BioGRID) [PMID 35271311]; SSRP1 (BioGRID) [PMID 35271311]; SUPT5H (BioGRID) [PMID 29395067]; SUZ12 (BioGRID) [PMID 24457600]; SWSAP1 (IntAct) [PMID 31665741]; SYMPK (BioGRID) [PMID 29395067]; TBC1D4 (IntAct/HPRD) [PMID 12421765, 14681467]; TCTE1 (IntAct) [PMID 26638075]; TERF2IP (BioGRID) [PMID 34079125]; TIPARP (BioGRID) [PMID 35439318]; TOM1L1 (IntAct/HPRD) [PMID 16169070]; TOP1 (BioGRID) [PMID 35271311]; TRIM25 (BioGRID) [PMID 29117863]; TRIM52 (BioGRID) [PMID 33961781]; TRIM67 (BioGRID) [PMID 36215168].
TASOR interacts with USP37 (BioGRID) [PMID 26299517]; YTHDC1 (BioGRID) [PMID 34048709]; ZCCHC7 (BioGRID) [PMID 26186194]; ZNRD2 (IntAct/BioGRID) [PMID 28514442]; ZRANB1 (BioGRID) [PMID 33853758, 35944360]; ZSWIM7 (IntAct) [PMID 31665741].
TASOR is in a complex with MPHOSPH8 (IntAct/CORUM) [PMID 14681455, 26022416, 33144593]; PPHLN1 (IntAct/CORUM) [PMID 14681455, 26022416, 33144593].